lymphopenia
Caenorhabditis elegans, Alliance of Genome Resources disease annotations

A leukopenia that is the condition of having an abnormally low level of lymphocytes in the blood.

Identifier: DOID:614
Synonyms: DECREASED TOTAL LYMPHOCYTE COUNT; lymphocytopenia; lymphocytopenias; lymphopenias
Parent terms: is a primary immunodeficiency disease; is a leukopenia
Child terms with annotated genes: X-linked immunodeficiency with magnesium defect, Epstein-Barr virus infection, and neoplasia (1); Wiskott-Aldrich syndrome (2)
Evidence codes: IEA electronic annotation

Associated genes (2):
- F59F5.3 (Protein kinase domain-containing protein): implicated via orthology, IEA based on Csf1r (Rno)
- vav-1 (Protein vav;Protein vav-1): marker via orthology, IEA based on Vav1 (Rno)

Further genes annotated to more specific terms (3):
- wip-1 (WH2 domain-containing protein)
- wshc-4 (HEPN_LA2681 domain-containing protein)
- ZK686.3 (putative dolichyl-diphosphooligosaccharide--protein glycosyltransferase subunit 3)
